Compound: PD181394
Species: Homo sapiens
Database: Probes & Drugs

Targets (4):
- PNMT (phenylethanolamine N-methyltransferase): biochemical pActivity 6.09
- ADRA2C (adrenoceptor alpha 2C): biochemical pActivity 5.42
- ADRA2B (adrenoceptor alpha 2B): biochemical pActivity 5.42
- ADRA2A (adrenoceptor alpha 2A): biochemical pActivity 5.42
